Organism: Escherichia coli K-12
Source: Gene Ontology annotations
Aspect: biological process
Evidence codes: EXP inferred from experiment; IBA biological aspect of ancestor; IDA direct assay; IEA electronic annotation; IGI genetic interaction; IMP mutant phenotype

Genes annotated directly (8):
- cvrA (putative K(+):H(+) antiporter): involved in, EXP PMID:27137496; IEA
- kch (K(+) channel Kch): acts upstream of or within, IMP PMID:11606201 | involved in, IEA
- kdpA (K(+) transporting P-type ATPase subunit KdpA): involved in, IDA PMID:28636601; IEA
- kdpB (K(+) transporting P-type ATPase subunit KdpB): acts upstream of or within, IMP PMID:17994765 | involved in, IDA PMID:28636601; IEA
- kdpC (K(+) transporting P-type ATPase subunit KdpC): involved in, IDA PMID:28636601; IEA
- kdpF (K(+) transporting P-type ATPase subunit KdpF): involved in, IDA PMID:28636601
- kefB (K(+) : H(+) antiporter KefB): involved in, IGI with kefC PMID:3301813; IEA; IBA
- kefC (K(+) : H(+) antiporter KefC): acts upstream of or within, IDA PMID:10632882; EXP PMID:3301813; IGI with kefB PMID:3301813; IDA PMID:8594323 | involved in, IEA; IBA

Genes annotated directly: involved in, IEA (8):
kup, ybjL, ybaL, yidE, kefF, yfbS, trkA, kefG

Complexes and other annotated entities (1):
- KdpFABC potassium import complex: involved in, IDA PMID:28636601

Further genes annotated to more specific terms (9):
- chaA (Na(+)/K(+):H(+) antiporter ChaA)
- mdfA (multidrug efflux pump MdfA/Na(+):H(+) antiporter/K(+):H(+) antiporter)
- mdtM (multidrug efflux pump/bile salt:H(+) antiporter/Na(+):H(+) antiporter/K(+):H(+) antiporter)
- sapD (putrescine ABC exporter ATP binding protein SapD)
- trkG (Na(+)-dependent K(+) transporter TrkG)
- trkH (K(+) transporter TrkH)
- ydfJ (putative transporter YdfJ)
- yjcE (putative transporter YjcE)
- yrbG

GO term: potassium ion transport
The directed movement of potassium ions (K+) into, out of or within a cell, or between cells, by means of some agent such as a transporter or pore.
Identifier: GO:0006813
Synonyms: cellular potassium ion transport
Parent terms: is a metal ion transport
Child terms with annotated genes: potassium ion transmembrane transport (19)
